GO term: centrosome-templated microtubule nucleation
Species: Rattus norvegicus
Database: Gene Ontology annotations
Description: The 'de novo' formation of a microtubule, in which tubulin heterodimers form metastable oligomeric aggregates from the centrosome.
Identifier: GO:0090222
Parent terms: is a microtubule nucleation by microtubule organizing center
Aspect: biological process
Evidence codes: IEA electronic annotation; ISO sequence orthology

Genes annotated directly (2):
- Cep192 (centrosomal protein 192): involved in, IEA; ISO
- Nin (ninein): acts upstream of or within, ISO
